Organism: Homo sapiens
Source: Enrichr library Rummagene kinases
Set type: gene sets mined from supplementary tables of open-access papers
Resource: https://rummagene.com/

Genes (38):
PRKD2, PRKD3, PRKDC, PRKG1, PRKG2, PRKRA, PRKRIP1, PRKX, PRKY, PRL, PRLH, PRLHR, PRLR, PRM1, PRM2, PRM3, PRMT1, PRMT2, PRMT3, PRMT5, PRMT6, PRMT7, PRMT8, PRMT9, PRND,
PRNP, PROB1, PROC, PROCA1, PROCR, PRODH, PRODH2, PROK1, PROK2, PROKR1, PROKR2, PROM1, THAP12

Set: PMC10247733-41408 2023 863 MOESM2 ESM.pdf-402-PRKD1 PRKD1
Study: PMC10247733
